Disease: Carcinoma, Transitional Cell
Species: Homo sapiens
Database: DisGeNET, all sources
UMLS: C0007138
Class: Neoplastic Process

Score 0.3 or more (41):
CCND1, HRAS, FGFR3, TP53, PTGS2, DAPK1, TNF, APAF1, CDKN1A, CREBBP, ARID1A, STAG2, ESR2, IFNA2, IGFBP3, PLAU, KDM6A, MIR100, MIR145, MIR205, AMBP, CSF3, EP300, GPX1, HRH2,
IFNB1, KMT2A, VDR, GGH, NCOR1, ESPL1, TACC3, PABPC1, KMT2C, CHD6, MIR29C, MIR34B, MIR99A, MIR33B, MIR532, MIR4324

Score 0.1 to 0.3 (20):
- ANXA1 (annexin A1)
- PLA2G4A (phospholipase A2 group IVA)
- APOA1 (apolipoprotein A1)
- CCND2 (cyclin D2)
- PTGES (prostaglandin E synthase)
- BCL2 (BCL2 apoptosis regulator)
- CD44 (CD44 molecule (IN blood group))
- CDKN2A (cyclin dependent kinase inhibitor 2A)
- EGFR (epidermal growth factor receptor)
- ERBB2 (erb-b2 receptor tyrosine kinase 2)
- GATA3 (GATA binding protein 3)
- TERT (telomerase reverse transcriptase)
- VEGFA (vascular endothelial growth factor A)
- CD274 (CD274 molecule)
- KRT20 (keratin 20)
- SFXN1 (sideroflexin 1)
- LIAT1 (ligand of ATE1)
- UCA1 (urothelial cancer associated 1)
- LOC110806263
- H3P10 (H3 histone pseudogene 10)

Score below 0.1, mostly text-mined (562):
AR, MLH1, PIK3CA, CXCL8, MSH2, MTOR, PDCD1, TGFB1, TP63, EZH2, HIF1A, IL6, MKI67, MT-CO2, PIK3CB, PIK3CD, PIK3CG, UPK2, AKT1, ALB, BAX, CDH1, CTNNB1, MMP9, MYC,
STAT3, UPK3A, GSTO1, EIF5A2, DAB2IP, MIR21, MTCO2P12, BSG, DAB2, BRINP1, DNMT1, EIF4E, ERBB3, ERCC2, FGFR1, FGFR2, FHIT, FN1, GSTT1, HMGB1, IGF1, KDR, LGALS3, MDM2, PCNA,
ABCB1, PLG, RPE65, SOX2, TGFBI, UPK1B, UVRAG, VIM, XRCC1, DOC2A, CKAP4, RASSF1, TBC1D9, SMUG1, MIB1, ABO, BCL6, BRCA1, BRCA2, CAV1, CCNE1, CD40, CD40LG, CDKN2B, CEBPD,
CISH, CTAG1B, CTLA4, TIMM8A, EIF4EBP1, ESR1, FGF2, GPX2, GSTM1, GSTP1, HDAC1, HDAC2, HLA-DMA, FOXA1, IFI27, IL1B, KRAS, L1CAM, STMN1, LGALS4, MMP2, MRC1, MTHFR, MUC1, NDN,
NFKB1, NME1, NUMA1, OGG1, POU5F1, MAP2K7, PSMD9, PTEN, RAF1, S100A4, SAI1, SET, SULT1A1, TGFA, NKX2-1, TMSB4X, TSC1, WNT5A, MLRL, NCOA3, RECK, HDAC9, DLGAP5, ZNRD2, MRPL28,
DCTN6, SUB1, UPK1A, NID2, PRAME, HPGDS, NXT1, TMED7, TUG1, MCM10, PDCD1LG2, SLITRK6, ANIB1, GSTO2, CTAG1A, TICAM2, MALAT1, POU5F1P3, POU5F1P4, TMED7-TICAM2, H3P9, H3P23, NAT2, AHR, ALK,
ANGPT1, ANGPT2, ANXA2, APEX1, KLK3, FAS, FASLG, AQP3, ATM, ATP7A, ATR, BCHE, BCL2L1, BDNF, BGN, BOK, BST2, BUB1B, VPS51, CA2, CAD, CASP3, CASP4, CCNA2, CD3E,
CD9, CD74, CDC20, CDK2, CDK4, CDX2, CEACAM5, CEBPA, CEACAM3, CEACAM7, CHEK1, CHGA, CHI3L1, CKS1B, LTB4R, CNR1, CRYZ, CST3, CSTF2, CCN2, CYBB, CYP1B1, CYP2A13, CYP2E1, DCC,
DCN, DDIT3, DECR1, DHCR24, DNMT3A, DNMT3B, DPP4, DUSP1, E2F1, E2F3, EFNA1, EGF, EPHA2, EIF4G2, ELAVL2, ELAVL3, ELK1, EMP2, EMP3, ENG, EPHA3, EPHB2, ERBB4, ERCC1, FABP4,
FABP2, FASN, FCGR2A, FCGR2B, FGF7, FOXM1, FLT1, FOLH1, XRCC6, GAB1, GABPA, GATA6, KAT2A, GEM, GFRA3, GNAS, GPT, GRN, GRIK2, NR3C1, GSN, GSTA1, GSTM2, MSH6, GZMB,
HAS3, HLA-A, HLA-G, HMMR, HMOX1, FOXA2, HSPA1A, HSPA1B, HSPA2, HSPA5, HTC2, TNC, IDH2, IFN1@, IFNA1, IFNA13, IFNA17, IFNG, IGF1R, IGF2, IGFBP5, IGFBP7, IL4, INHBA, IRF3,
IRF6, ITGA5, JAK1, CD82, KCNN3, KIR3DL1, KISS1, KPNA2, KRT5, KRT14, KRT17, KRT18, KRT19, LASP1, LEP, LGALS1, LGALS9, LMNA, LRPAP1, LUM, MAD2L1, SMAD3, MAGEA4, MCM2, MET,
CD99, MME, MMP7, MMP13, MMP14, CD200, MPO, ABCC1, MSMB, MST1, MTR, MUC7, MMUT, MXI1, MYB, MYOG, NAIP, NCAM1, NEU1, NFATC1, NFE2L2, NOS2, NOS3, NOTCH1, NOTCH3,
NRAS, NTRK1, ROR2, DDR2, PEBP1, PAX2, PDGFRB, PECAM1, PHB1, PIK3R1, PKM, PLAUR, PLEK, PLK1, PMAIP1, PMS2, PPARA, PPL, MAPK1, PSG2, PTCH1, PVT1, OPN1LW, REN, RING1,
RIT1, RNF2, RNY4, RORA, RPS6KB1, RRM2, S100A1, S100A9, S100B, CCL18, SDC1, SFRP1, SH3GL2, SHH, SKP2, SOX4, ST13, AURKA, SYK, SYP, TARBP2, HNF1B, TERC, TFPI, TGFB2,
TGM2, THBD, THBS1, TIMP1, TIMP2, TLR2, TM7SF2, TMOD1, CLDN5, TNFAIP2, TNFAIP6, TP53BP1, TSC2, TWIST1, UGT2B7, XPC, XRCC5, ZNF165, PAX8, PSCA, FGF23, SLC7A5, AXIN2, BAP1, NME5,
SPARCL1, CUL1, PIAS1, TNKS, EIF3A, ADAM9, CCN4, HDAC3, PROM1, ALKBH1, KAT2B, ARHGEF7, MBD2, SOCS3, FCGR2C, SLC16A4, SLC16A3, NEURL1, DEDD, CD163, GDF15, APOBEC3B, KIF20B, HDAC4, MVP,
FGF19, RBX1, HDAC6, HDAC5, FLOT1, MSLN, TLR6, IRF9, DLC1, PRMT5, HOXB13, ATG7, CDC42EP3, POSTN, B3GNT2, TOMM34, PTP4A3, LZTS1, ANXA10, CHEK2, ZHX2, SULF1, PRRC2C, SATB2, CBX7,
MMD, ARIH1, FGF21, LAT, GLS2, SGSM3, DLL1, CTNNA3, TMOD3, TMOD2, UBQLN2, RRM2B, ASCC1, ANGPTL4, TLR7, TNFRSF12A, DACT1, ZBTB7A, CRLF3, TRPV2, MAGEC2, ISYNA1, SIRT6, GDE1, WWOX,
RSF1, PTOV1, GPR87, DGCR8, TET2, PINX1, CEP55, IMP3, ZNF654, DEPDC1, PAG1, HDAC8, CMAS, LTB4R2, CCL28, SLC12A9, PCBP4, CBX8, XPO5, USP28, CIP2A, ANKRD36B, CCAR2, HAMP, GAS5,
MARCKSL1, TRPM8, ZNF671, WLS, CEP63, TMX1, NECTIN4, TLR10, SH3BGRL3, TMPRSS13, KISS1R, LMLN, KCNK17, TMEM67, DNER, NACC1, CTHRC1, DACH2, LARGE2, ALKBH2, SLCO6A1, CKS1BP7, NLRP4, GPBAR1, UPP2,
PIKFYVE, HEPACAM, ALKBH3, PTF1A, IFNL2, NEAT1, HNF1A-AS1, CAGE1, NLRP9, GSTK1, CSAG3, MIR10A, MIR129-2, MIR130B, MIR191, MIR19B1, MIR210, MIR27B, MIR301A, MIR30A, MIR30C1, MIR30C2, MIR133B, MIR331, DUXAP9,
MIR495, H3P38, MIR582, MIR663A, HOTAIR, CD24, TRAP, HOTTIP, CASC9, CSAG2, LOC111365141, H3P40
